Organism: Homo sapiens
Source: miEAA, NPInter mature

microRNAs (39):
hsa-miR-103a-2-5p, hsa-miR-106a-3p, hsa-miR-129-5p, hsa-miR-130a-3p, hsa-miR-130b-3p, hsa-miR-185-3p, hsa-miR-216a-3p, hsa-miR-219a-5p, hsa-miR-296-3p, hsa-miR-301a-3p, hsa-miR-301b-3p, hsa-miR-302a-3p, hsa-miR-302b-3p, hsa-miR-302d-3p, hsa-miR-302e, hsa-miR-31-5p, hsa-miR-3135b, hsa-miR-340-5p, hsa-miR-34c-5p, hsa-miR-365a-3p, hsa-miR-365b-3p, hsa-miR-3666, hsa-miR-372-3p, hsa-miR-373-3p, hsa-miR-382-5p,
hsa-miR-410-3p, hsa-miR-4295, hsa-miR-4306, hsa-miR-4430, hsa-miR-454-3p, hsa-miR-4644, hsa-miR-4782-5p, hsa-miR-520a-5p, hsa-miR-520b-3p, hsa-miR-520c-3p, hsa-miR-520d-5p, hsa-miR-520e-3p, hsa-miR-520f-3p, hsa-miR-526b-3p

microRNA set: MAGI2-AS3
